positive regulation of oligodendrocyte differentiation
Bos taurus, Gene Ontology annotations

Any process that activates or increases the frequency, rate or extent of oligodendrocyte differentiation.

Identifier: GO:0048714
Synonyms: up regulation of oligodendrocyte differentiation; up-regulation of oligodendrocyte differentiation; upregulation of oligodendrocyte differentiation
Parent terms: is a positive regulation of glial cell differentiation; is a regulation of oligodendrocyte differentiation
Regulates: positively regulates oligodendrocyte differentiation
Aspect: biological process
Evidence codes: IEA electronic annotation; ISS sequence or structural similarity

Genes annotated directly (5):
- IL34 (interleukin 34): involved in, ISS
- PTN (pleiotrophin): involved in, ISS
- TENM4 (teneurin transmembrane protein 4): involved in, IEA
- ZNF365 (zinc finger protein 365): involved in, IEA
- ZNF488 (zinc finger protein 488): involved in, IEA
